GO term: G protein-coupled serotonin receptor complex
Species: Canis lupus familiaris
Database: Gene Ontology annotations
Description: A protein complex that is capable of G protein-coupled serotonin receptor activity.
Identifier: GO:0098666
Synonyms: G-protein coupled serotonin receptor complex
Parent terms: is a signaling receptor complex
Aspect: cellular component
Evidence codes: IDA direct assay; IEA electronic annotation

Genes annotated directly (4):
- HTR1B (5-hydroxytryptamine receptor 1B): part of, IEA
- HTR2A (5-hydroxytryptamine receptor 2A): part of, IDA PMID:15862800
- HTR2B (5-hydroxytryptamine receptor 2B): part of, IEA
- HTR2C (5-hydroxytryptamine receptor 2C): part of, IEA
